Organism: Homo sapiens
Source: Enrichr library BioPlex 2017
Set type: proteins that physically interact with the named protein or belong to its complex
Resource: http://bioplex.hms.harvard.edu/

Genes (46):
FTH1, TRA2A, RNPS1, CLASRP, ISY1, NCBP3, SRPK2, CLK2, CDC40, CASC3, MOV10, GPATCH8, C1QBP, SRRM2, SRSF1, MEPCE, SRSF8, SRSF12, JMJD6, CSNK2A1, SNRNP27, UBE2O, ZRANB2, CSNK2A2, FTL,
ACIN1, EAF1, SCAF11, CCDC9, ZC3H14, SRPK1, MKRN1, IK, DDX46, LARP1, LUC7L, SNW1, PPIL4, CLK3, THRAP3, PAIP2B, SRSF10, BCLAF1, PNN, TRA2B, ZC3H18

Gene set: LUC7L2
